MUSCARINE
Homo sapiens, DSigDB

Evidence: text mining of abstracts

Genes named with it (1):
- ACHE (acetylcholinesterase (Yt blood group)): PMID 20807085, 21521372, 20223227, 23047022, 23954675
